# polycystic kidney disease

Organism: Homo sapiens
Source: GenCC gene-disease validity submissions

Genes (2):
- CYS1 (cystin 1): moderate (autosomal recessive, ClinGen) PMID:6624875 PMID:11854326
- CFAP47 (cilia and flagella associated protein 47): limited (x-linked, University of Washington Center for Rare Disease Research (UW-CRDR)) PMID:39698362

Shown not to apply (2):
- AQP11 (aquaporin 11): no known disease relationship (autosomal recessive, Illumina) PMID:16107722 PMID:18701606
- CFAP47 : disputed evidence (x-linked, ClinGen) PMID:36401472 PMID:36571501

Identifier: MONDO:0020642
